GO term: striatal medium spiny neuron differentiation
Species: Mus musculus
Database: Gene Ontology annotations
Description: The process in which a relatively unspecialized cell acquires specialized features of a medium spiny neuron residing in the striatum.
Identifier: GO:0021773
Synonyms: medium-sized spiny neuron differentiation; striatal MSN differentiation
Parent terms: is a forebrain neuron differentiation; is a GABAergic neuron differentiation; part of striatum development
Aspect: biological process
Evidence codes: IEA electronic annotation; IMP mutant phenotype; ISO sequence orthology

Genes annotated directly (4):
- Zswim6 (zinc finger SWIM-type containing 6): involved in, IMP PMID:28433741
- Bcl11b (B cell leukemia/lymphoma 11B): acts upstream of or within, IMP (occurs in corpus striatum; results in acquisition of features of CNS neuron (sensu Vertebrata)) PMID:18199763
- Shank3 (SH3 and multiple ankyrin repeat domains 3): involved in, IMP PMID:21423165
- Inhba (inhibin beta-A): involved in, IEA; ISO
